Organism: Homo sapiens
Source: ChEA3 tissue library, breast
Content: genes co-expressed with the factor in samples of this tissue

Co-expressed genes (300):
FAM166AP10, CFL1P8, QRFP, KRT3, RP11-64K10.1, PPY, LCN8, CYP11B2, AC114783.1, EI24P3, NYNRIN, OR13J1, JPH3, RP11-566K19.8, OR8D2, SLC66A2P1, PITX3, ACTL7A, KCNV2, HTR1A, SLC22A11, MYO1H, RP11-113D6.3, AC016696.1, RP11-347H15.6,
SYF2P1, RP11-788A1.1, TOMM22P3, PRSS3P5, RP11-158C21.2, OR10B1P, RP11-12D5.3, TSEN15P3, CTBP2P3, WBP1LP11, IGHV3-54, IFNA5, RP11-457P14.6, RP5-1014O16.1, KRTAP9-12P, RP11-715L17.1, RPL12P45, RPL12P40, KRT18P14, REM2, ZACNP1, RPL30P6, FTLP16, KRTAP12-4, RP1-144C9.2,
FKBP4P8, SLC6A18, RP11-758I14.2, RP11-643N23.2, SDHCP1, OR5F2P, AC006326.3, RP4-620E11.5, CNN2P1, SOX21, H1-7, OR7E97P, NAP1L4P2, OR7A10, CHCHD4P5, RP11-350E12.5, RP11-136I13.1, RPL23AP3, CLIC4P3, RPL6P2, CD300C, IL27, OR2J3, KRTAP10-12, RP11-832N8.1,
CDH16, RP6-29D12.2, RP11-139E19.2, OR51A5P, OR10H5, GPHB5, ESPNL, LETM1P2, PSMA3P1, GLRA4, AL356806.3, RP4-673D20.3, MTND4P8, HMGN2P21, OR5M3, TRBV7-2, CRYGB, OR6C75, RP11-368M16.6, PHOX2A, PRM2, TRGV5P, GEMIN8P3, FKBP4P7, GSTM2P1,
SLC5A11, TSEN2P1, TEX44, KRT35, TMEM38A, RP11-388E23.3, GK2, ERVW-2, OR8A1, RPL23AP83, DEFT1P, AC005255.6, RPL17P35, RP11-320P11.1, RPL36AP33, RP11-328P23.2, TMEM59L, TRBV29OR9-2, RPL12P18, RP11-1042B17.2, MYBPC3, CYCSP44, PRM3, SLC29A4P1, STOML1,
CYCSP40, RABGEF1, RP11-216M21.8, OR7H1P, PAICSP2, ASIP, LRRC3C, RP11-629P16.1, ADGRB2, FAM25BP, OR2AG2, BSN, ZNRF4, SLC25A5P9, RP11-535I24.2, RP11-160N1.8, RP11-336N8.2, ATP6V1E1P1, SOX3, OR6L1P, SUPT20HL1, CNIH2, TNFRSF8, RAB6B, RP11-767C4.1,
RP11-374M1.10, MAPKAPK5P1, C20orf202, SPATA31F3, GS1-388B5.3, RPSAP65, RP11-1166P10.6, RPN1, OR7E19P, DPF1, CTD-2021A8.2, BCAP31P2, MBL3P, TNP2, TRBV10-3, SRRM4, NKX6-1, SCRT1, CTD-2571E19.3, MAGEE2, RP11-415K20.1, C11orf87, SOX8, KIR2DS4, DNAH17,
OR7E154P, PPP2R2B, FAM153CP, OR14K1, RP11-203F10.1, OR9Q2, RP11-340I6.5, CTD-2195M18.2, SAGE3P, TRBV20OR9-2, RPS17P8, EGLN1P1, FGD2, APOBR, FTLP4, RPL12P43, RP11-302F12.2, SCN2B, SLC6A2, PUDPP2, SLX9P3, YPEL4, KIF4B, ALG1L12P, CD40,
RP11-146D12.5, TARS2P1, SLC25A47P1, RP11-561N12.5, ZSCAN1, CTD-2026D23.1, RP11-364M6.1, OTP, RPL23AP72, GAST, OR51V1, CDV3P1, DGAT2L6, AC012354.8, DKKL1P1, SLC22A25, RUNDC3B, SIGLEC20P, OR8R1P, PRPF40B, CCM2L, BHLHE23, CICP11, MAFA, IGHV1-24,
CDRT15, TRIM60P19, RP4-756H11.4, PHKG1P2, RPL35AP35, RP11-77O7.1, GPR148, RP11-555K2.2, TKTL2, CHCT1, ABC12-47964100C23.1, ARF1P3, USP17L5, RPL23AP41, RP1-95L4.4, RP1-319M7.2, RP4-593M8.1, RPS2P1, VN1R80P, TEX26, PAICSP3, GGTLC1, PROK1, HNRNPDLP4, DGKG,
HRK, SIGLEC1, RPL23AP12, NPAS4, GPC5, RP11-814E24.3, ASMT, LUZP2, RP11-344N17.12, TRBV11-3, RP11-613E4.4, NTN1, OR2Y1, CTD-2587H24.1, RP11-478C1.8, ABCC6P2, CASQ2, VPS37D, NTRK1, DOCK11P1, ATP5MC2P1, TPT1P8, AC118758.1, RCC2P4, TMEM179,
AKNAD1, TEX13D, RHBG, SUMO2P3, CAPN5, OR51T1, RP11-568K15.2, HGH1, CCDC63, RP11-219H23.2, TTLL11, ERP29P1, RP11-149F8.4, TNIP3, SLC25A6P1, PRDM10, ABHD17AP9, OR1E1, HMGB3P23, RP11-385J1.3, RP11-639F1.3, RP11-497H16.7, GAL3ST1, PCMTD1P2, ALX1

Transcription factor: DBX1 (developing brain homeobox 1)
